Organism: Mus musculus
Source: miEAA, miRPathDB GO Biological process mature

microRNAs (3):
- mmu-miR-1a-3p
- mmu-miR-206-3p
- mmu-miR-222-3p

microRNA set: ribosomal large subunit export from nucleus
